# Colonic Stem cell:Colon

Organism: Homo sapiens
Source: Enrichr library CellMarker Augmented 2021
Set type: marker genes of a cell type
Resource: http://biocc.hrbmu.edu.cn/CellMarker/

Genes (99):
AADAT ADAMTS7 ADCY6 ADGRA3 AJUBA AMOTL2 ANTXR1 ARHGAP39 ASAP2 ASAP3 CDR2L CHST3 CNN3 COL1A1 CPZ DAB2IP DAG1 DBN1 DCBLD2 DLG5 EFNB3 ENAH EPHA2 ERBB2 FAT1
FBLIM1 FBLN1 FKBP10 FKBP9 FRAS1 FSTL1 GLI2 GPC1 GPR161 GPX8 IL17RD KIF7 LAMB1 LAMB2 LAPTM4B LOXL1 LRIG3 LRP4 LYPD6 MAGED1 MAGI1 MATN3 MDFI MDK MEIS3
MEX3A MFAP2 MID1 MYH10 MYO1B NCKAP1 NFATC4 NOTCH3 NXN NYNRIN OBSL1 P3H3 P3H4 PARD3 PCGF2 PFN2 PTK7 PTPN14 PTPN21 PTPRF PTPRU PXDN RAI14 RBFOX2 RHBDF1
SCARA3 SEMA3F SERPINH1 SERTAD4 SH3BP4 SH3PXD2B SHROOM2 SHROOM3 SMARCA1 SMO STC2 SYDE1 TANC1 TBC1D16 TEAD1 TEAD2 TEAD3 TMEM132A TMEM98 TPBG TSPAN6 TSPAN9 TUSC3 YAP1
